Pathway: amyotrophic lateral sclerosis pathway
Species: Rattus norvegicus
Database: Rat Genome Database Pathway Ontology annotations
Description: A late onset, mostly sporadic neurodegenerative disease characterized by the loss of motor neurons in the brain stem and spinal cord. Various pathways are thought to be deregulated and contribute to the condition; among them calcium and/or zinc homeostasis, apoptosis, Cdk5 and calcineurin dependent processes, and in the case of the more rare, genetically inherited form of the disease, mutations in the cytosolic Cu, Zn superoxide dismutase (SOD1) and the subsequent changes in the processes that involve SOD1.
Identifier: PW:0000016
Synonyms: ALS pathway; amyotrophic lateral sclerosis disease pathway
Parent terms: is a neurodegenerative pathway
Evidence codes: IEA electronic annotation; ISO sequence orthology

Genes annotated directly (2):
- Slc1a2 (solute carrier family 1 member 2): IEA from KEGG; ISO PMID:9539131
- Sod1 (superoxide dismutase 1): IEA from KEGG; ISO PMID:16583367; ISO PMID:8446170

Genes annotated directly: IEA from KEGG (53):
Nefh, Tp53, Apaf1, Casp3, Cycs, Ccs, Nefm, Grin2a, Casp12, Grin2d, Grin2c, Mapk12, Ppp3r1, Map2k3, Grin2b, Bid, Mapk14, Casp9, Tomm40, Prph, Map2k6, Daxx, Mapk11, Grin1, Bad,
Chp1, Bax, Nos1, Prph2, Ppp3cc, Nefl, Casp1, Chp2, Derl1, Gria1, Ppp3cb, Tnfrsf1b, Cat, Tnf, Gria2, Rac1, Bcl2l1, Ppp3ca, Bcl2, Rab5a, Ppp3r2, Cyct, Mapk13, Als2, LOC120102456,
Gpx1, Tnfrsf1a, Chp1l1
